Compound: CARFILZOMIB
Species: Homo sapiens
Database: Probes & Drugs

Targets (48):
- PSMD3 (proteasome 26S subunit, non-ATPase 3): inhibitor; biochemical pActivity 8.07; drug target
- PSMC2 (proteasome 26S subunit, ATPase 2): inhibitor; biochemical pActivity 8.07; drug target
- PSMB11 (proteasome subunit beta 11): biochemical pActivity 7.77; cellular pActivity 7.36
- PRE3: inhibitor; covalent
- PSMB8 (proteasome 20S subunit beta 8): biochemical pActivity 7.77; cellular pActivity 7.36
- PSMB4 (proteasome 20S subunit beta 4): biochemical pActivity 7.77; cellular pActivity 7.36
- PSMB7 (proteasome 20S subunit beta 7): biochemical pActivity 7.77; cellular pActivity 7.36
- PSMB3 (proteasome 20S subunit beta 3): biochemical pActivity 7.77; cellular pActivity 7.36
- PSMC6 (proteasome 26S subunit, ATPase 6): inhibitor; biochemical pActivity 8.07; drug target
- PSMD6 (proteasome 26S subunit, non-ATPase 6): inhibitor; biochemical pActivity 8.07; drug target
- PSMB9 (proteasome 20S subunit beta 9): biochemical pActivity 7.77; cellular pActivity 7.36
- PSMD1 (proteasome 26S subunit, non-ATPase 1): inhibitor; biochemical pActivity 8.07; drug target
- PSMB2 (proteasome 20S subunit beta 2): biochemical pActivity 7.77; cellular pActivity 7.36
- PSMA6 (proteasome 20S subunit alpha 6): biochemical pActivity 7.77; cellular pActivity 7.36
- CYP3A7 (cytochrome P450 family 3 subfamily A member 7): biochemical pActivity 4.96
- PSMC5 (proteasome 26S subunit, ATPase 5): inhibitor; biochemical pActivity 8.07; drug target
- CYP3A43 (cytochrome P450 family 3 subfamily A member 43): biochemical pActivity 4.96
- PSMB6 (proteasome 20S subunit beta 6): biochemical pActivity 7.77; cellular pActivity 7.36
- PSMA7 (proteasome 20S subunit alpha 7): biochemical pActivity 7.77; cellular pActivity 7.36
- PSMD11 (proteasome 26S subunit, non-ATPase 11): inhibitor; biochemical pActivity 8.07; drug target
- PSMA5 (proteasome 20S subunit alpha 5): biochemical pActivity 7.77; cellular pActivity 7.36
- CYP3A4 (cytochrome P450 family 3 subfamily A member 4): biochemical pActivity 4.96
- GSTO1 (glutathione S-transferase omega 1): biochemical pActivity 6.82
- KCNH2 (potassium voltage-gated channel subfamily H member 2): cellular pActivity 4.04
- PSMA1 (proteasome 20S subunit alpha 1): biochemical pActivity 7.77; cellular pActivity 7.36
- PSMD14 (proteasome 26S subunit, non-ATPase 14): inhibitor; biochemical pActivity 8.07; drug target
- PRE2: inhibitor; covalent
- PSMD8 (proteasome 26S subunit, non-ATPase 8): inhibitor; biochemical pActivity 8.07; drug target
- PSMA8 (proteasome 20S subunit alpha 8): biochemical pActivity 7.77; cellular pActivity 7.36
- PSMB5 (proteasome 20S subunit beta 5): biochemical pActivity 7.77; cellular pActivity 7.36
- PSMD7 (proteasome 26S subunit, non-ATPase 7): inhibitor; biochemical pActivity 8.07; drug target
- PSMB10 (proteasome 20S subunit beta 10): biochemical pActivity 7.77; cellular pActivity 7.36
- PSMC3 (proteasome 26S subunit, ATPase 3): inhibitor; biochemical pActivity 8.07; drug target
- PSMA3 (proteasome 20S subunit alpha 3): biochemical pActivity 7.77; cellular pActivity 7.36
- PSMA4 (proteasome 20S subunit alpha 4): biochemical pActivity 7.77; cellular pActivity 7.36
- PSMD4 (proteasome 26S subunit ubiquitin receptor, non-ATPase 4): inhibitor; biochemical pActivity 8.07; drug target
- PSMD12 (proteasome 26S subunit, non-ATPase 12): inhibitor; biochemical pActivity 8.07; drug target
- PSMB1 (proteasome 20S subunit beta 1): biochemical pActivity 7.77; cellular pActivity 7.36
- SEM1 (SEM1 26S proteasome subunit): inhibitor; biochemical pActivity 8.07; drug target
- PSMC4 (proteasome 26S subunit, ATPase 4): inhibitor; biochemical pActivity 8.07; drug target
- ADRM1 (ADRM1 26S proteasome ubiquitin receptor): inhibitor; biochemical pActivity 8.07; drug target
- CYP3A5 (cytochrome P450 family 3 subfamily A member 5): biochemical pActivity 4.96
- PSMD2 (proteasome 26S subunit ubiquitin receptor, non-ATPase 2): inhibitor; biochemical pActivity 8.07; drug target
- PUP1: inhibitor; covalent
- CTSB (cathepsin B): biochemical pActivity 4.96
- PSMA2 (proteasome 20S subunit alpha 2): biochemical pActivity 7.77; cellular pActivity 7.36
- PSMD13 (proteasome 26S subunit, non-ATPase 13): inhibitor; biochemical pActivity 8.07; drug target
- PSMC1 (proteasome 26S subunit, ATPase 1): inhibitor; biochemical pActivity 8.07; drug target
